# cell fate determination

Organism: Caenorhabditis elegans
Source: Gene Ontology annotations
Aspect: biological process
Evidence codes: IMP mutant phenotype

The cellular developmental process involved in cell fate commitment that occurs after cell fate specification, in which a cell is irreversibly committed to a cellular developmental fate which is heritable on cell division.

Genes annotated directly (7):
- lag-1 (Suppressor of hairless protein homolog): involved in, IMP PMID:20824072
- pie-1 (Pharynx and intestine in excess protein 1): involved in, IMP PMID:1623520
- pop-1 (Protein pop-1): involved in, IMP PMID:20824072
- ham-2 (Zinc finger protein ham-2): involved in, IMP PMID:8951066
- chd-3 (Chromodomain-helicase-DNA-binding protein 3 homolog): involved in, IMP PMID:11076750; IMP PMID:21060680
- mig-5 (Segment polarity protein dishevelled homolog mig-5): involved in, IMP PMID:16899238
- ham-1 (Stork-head box protein ham-1): involved in, IMP PMID:8951066

Further genes annotated to more specific terms (25):
gld-1, wrm-1, mab-23, ect-2, sem-4, atx-2, mom-1, dmd-3, egl-13, ast-1, ztf-11, mom-4, par-5, par-4, mom-2, unc-4, nmy-2, cnt-2, mbk-2, lit-1, mes-1, elt-7, lin-18, rga-3, par-1

Identifier: GO:0001709
Parent terms: is a cellular developmental process; part of cell fate commitment
Child terms with annotated genes: neuroblast fate determination (1); endodermal cell fate determination (1); mesodermal cell fate determination (1); oocyte fate determination (2); asymmetric protein localization involved in cell fate determination (15); neuron fate determination (5); stem cell fate determination (1); cell fate determination involved in pattern specification (1); vulval cell fate determination (1)
